Phenotype: elongated cell during stationary phase
Species: Schizosaccharomyces pombe
Database: PomBase single-locus phenotype annotations
Description: A cell morphology phenotype in which a cell is elongated, i.e. has a greater length and length:diameter ratio than normal, when the cell is in a culture in stationary phase.
Identifier: FYPO:0003160
Synonyms: long cell during stationary phase
Parent terms: is a elongated cell

Genes whose perturbation gives this phenotype (5):
- cdc2 (cyclin-dependent protein kinase Cdk1/Cdc2): cdc2-L7 (amino_acid_mutation, Not assayed or wild type, microscopy) PMID:37128864
- cgs1 (cAMP-dependent protein kinase regulatory subunit Cgs1): cgs1-1 (unknown, Not assayed or wild type, microscopy) PMID:1657594
- cgs2 (dual-specifity cAMP/cGMP phosphodiesterase Cgs2): cgs2-1 (unknown, Not assayed or wild type, microscopy) PMID:1657594
- cyr1 (adenylate cyclase): cyr1+ (wild_type, Overexpression, microscopy) PMID:1863602
- tor1 (TORC2 serine/threonine protein kinase Tor1): tor1delta (deletion, microscopy) PMID:11096119
